lysinuria
Mus musculus, Mouse Genome Informatics, Mammalian Phenotype annotations of single-gene genotypes

excretion of excessive amounts of lysine in the urine

Identifier: MP:0020403
Synonyms: increased urine lysine level
Parent terms: is a aminoaciduria; is a increased lysine level

Genes whose perturbation gives this phenotype (3):
- Slc7a7 (solute carrier family 7 (cationic amino acid transporter, y+ system), member 7): Slc7a7<em1Lbu>/Slc7a7<em1Lbu> PMID:32504080
- Slc3a1 (solute carrier family 3, member 1): Slc3a1<pbl>/Slc3a1<pbl> PMID:12923163; Slc3a1<m1Crl>/Slc3a1<m1Crl> PMID:25048459
- Slc7a9 (solute carrier family 7 (cationic amino acid transporter, y+ system), member 9): Slc7a9<tm1Nune>/Slc7a9<tm1Nune> PMID:12915471; Slc7a9<tm1Nune>/Slc7a9<+> PMID:12915471
